Organism: Homo sapiens
Source: Harmonizome dataset DisGeNET Gene-Phenotype Associations
Set type: phenotype
Association: gene-phenotype associations curated from genetic association studies
Measurement: genetic association by data aggregation from genome-wide association and other genetic association studies

Genes (50):
- ANOS1 (anosmin 1)
- AR (androgen receptor)
- BMP15 (bone morphogenetic protein 15)
- BRAF (B-Raf proto-oncogene, serine/threonine kinase)
- BSCL2 (BSCL2 lipid droplet biogenesis associated, seipin)
- CCDC141 (coiled-coil domain containing 141)
- CCDC8 (coiled-coil domain containing 8 subunit of 3M complex)
- CHD7 (chromodomain helicase DNA binding protein 7)
- CHRM3 (cholinergic receptor muscarinic 3)
- CUL7 (cullin 7)
- CYP11A1 (cytochrome P450 family 11 subfamily A member 1)
- DCC (DCC netrin 1 receptor)
- DUSP6 (dual specificity phosphatase 6)
- ERCC3 (ERCC excision repair 3, TFIIH core complex helicase subunit)
- FEZF1 (FEZ family zinc finger 1)
- FGF17 (fibroblast growth factor 17)
- FGF8 (fibroblast growth factor 8)
- FGFR1 (fibroblast growth factor receptor 1)
- FLRT3 (fibronectin leucine rich transmembrane protein 3)
- FSHR (follicle stimulating hormone receptor)
- GTF2H5 (general transcription factor IIH subunit 5)
- HESX1 (HESX homeobox 1)
- HS6ST1 (heparan sulfate 6-O-sulfotransferase 1)
- IL17RD (interleukin 17 receptor D)
- KISS1R (KISS1 receptor)
- LMNA (lamin A/C)
- MPLKIP (M-phase specific PLK1 interacting protein)
- MRPS22 (mitochondrial ribosomal protein S22)
- NR5A1 (nuclear receptor subfamily 5 group A member 1)
- NSMF (NMDA receptor synaptonuclear signaling and neuronal migration factor)
- NUP107 (nucleoporin 107)
- OBSL1 (obscurin like cytoskeletal adaptor 1)
- PNPLA6 (patatin like domain 6, lysophospholipase)
- PROK2 (prokineticin 2)
- PROKR2 (prokineticin receptor 2)
- PSMC3IP (PSMC3 interacting protein)
- PTPN11 (protein tyrosine phosphatase non-receptor type 11)
- RAF1 (Raf-1 proto-oncogene, serine/threonine kinase)
- RNF216 (ring finger protein 216)
- SEMA3A (semaphorin 3A)
- SOX10 (SRY-box transcription factor 10)
- SOX9 (SRY-box transcription factor 9)
- SPIDR (scaffold protein involved in DNA repair)
- SPRY4 (sprouty RTK signaling antagonist 4)
- SRD5A2 (steroid 5 alpha-reductase 2)
- SRY (sex determining region Y)
- TACR3 (tachykinin receptor 3)
- TBX3 (T-box transcription factor 3)
- WDR11 (WD repeat domain 11)
- WRN (WRN RecQ like helicase)

Gene set: Decreased Fertility
Link: https://www.disgenet.org/browser/0/1/0/C0520927
